Organism: Candida albicans SC5314
Source: Candida Genome Database phenotype annotations

Genes whose perturbation gives this phenotype (1):
- SKY1: null, homozygous diploid, classical genetics PMID:35601106

Phenotype: hyperosmotic stress resistance: increased (sodium chloride)
Parent terms: is a hyperosmotic stress resistance: increased
